progressive myoclonus epilepsy
Danio rerio, Alliance of Genome Resources disease annotations

A variable age at onset electroclinical syndrome characterized by a relentlessly progressive disease course until death.

Identifier: DOID:891
Synonyms: atypical inclusion body disease; atypical inclusion-body diseases; Biotin-Responsive Encephalopathies; Biotin Responsive Encephalopathy; Familial Progressive Myoclonic Epilepsy; May White syndrome
Parent terms: is a variable age at onset electroclinical syndrome; is a Myoclonic Epilepsies
Child terms with annotated genes: dentatorubral-pallidoluysian atrophy (2); sensory ataxic neuropathy, dysarthria, and ophthalmoparesis (1); progressive myoclonus epilepsy 4 (3); progressive myoclonus epilepsy 10 (2); progressive myoclonus epilepsy 3 (1); progressive myoclonus epilepsy 7 (2); progressive myoclonus epilepsy 6 (1); progressive myoclonus epilepsy 9 (1); spinal muscular atrophy with progressive myoclonic epilepsy (2); MERRF Syndrome (1); Lafora disease (3); Unverricht-Lundborg syndrome (5)
Evidence codes: IEA electronic annotation

Associated genes (9):
- scarb2b (scavenger receptor class B, member 2b): implicated via orthology, IEA based on Scarb2 (Mmu)
- sema6ba (sema domain, transmembrane domain (TM), and cytoplasmic domain, (semaphorin) 6Ba): implicated via orthology, IEA based on SEMA6B (Hsa)
- slc7a6os (solute carrier family 7 member 6 opposite strand): implicated via orthology, IEA based on SLC7A6OS (Hsa)
- scarb2a (scavenger receptor class B, member 2a): implicated via orthology, IEA based on Scarb2 (Mmu)
- epm2a (EPM2A glucan phosphatase, laforin): implicated via orthology, IEA based on EPM2A (Hsa)
- gosr2 (golgi SNAP receptor complex member 2): implicated via orthology, IEA based on Membrin (Dme)
- sema6bb (sema domain, transmembrane domain (TM), and cytoplasmic domain, (semaphorin) 6Bb): implicated via orthology, IEA based on SEMA6B (Hsa)
- optn (optineurin): marker via orthology, IEA based on OPTN (Hsa)
- scarb2c (scavenger receptor class B, member 2c): implicated via orthology, IEA based on Scarb2 (Mmu)

Further genes annotated to more specific terms (19):
- asah1a (N-acylsphingosine amidohydrolase 1a)
- asah1b (N-acylsphingosine amidohydrolase 1b)
- atn1 (atrophin 1)
- cst14a.1 (cystatin 14a, tandem duplicate 1)
- cst14a.2 (cystatin 14a, tandem duplicate 2)
- cst14b.1 (cystatin 14b, tandem duplicate 1)
- gys1 (glycogen synthase 1 (muscle))
- gys2 (glycogen synthase 2)
- kcnc1a (potassium voltage-gated channel subfamily C member 1a)
- kcnc1b (potassium voltage-gated channel subfamily C member 1b)
- kctd7 (potassium channel tetramerization domain containing 7)
- lmnb2 (lamin B2)
- polg (polymerase (DNA directed), gamma)
- prdm8a (PR/SET domain 8a)
- prdm8b (PR domain containing 8b)
- prickle1a (prickle homolog 1a)
- prickle1b (prickle homolog 1b)
- rerea (arginine-glutamic acid dipeptide (RE) repeats a)
- trmu (tRNA 5-methylaminomethyl-2-thiouridylate methyltransferase)
